response to tumor necrosis factor
Bos taurus, Gene Ontology annotations

Any process that results in a change in state or activity of a cell or an organism (in terms of movement, secretion, enzyme production, gene expression, etc.) as a result of a tumor necrosis factor stimulus.

Identifier: GO:0034612
Synonyms: response to TNF
Parent terms: is a response to cytokine
Child terms with annotated genes: cellular response to tumor necrosis factor (69)
Aspect: biological process
Evidence codes: IBA biological aspect of ancestor; IEA electronic annotation; ISS sequence or structural similarity

Genes annotated directly (4):
- ADIPOQ (adiponectin, C1Q and collagen domain containing): involved in, ISS
- CHI3L1 (chitinase 3 like 1): involved in, IEA; ISS
- SMPD1 (sphingomyelin phosphodiesterase 1): involved in, ISS; IEA
- UBD (ubiquitin D): involved in, IEA; IBA

Genes annotated directly: involved in, IEA (10):
JAK2, MAP4K3, CXCL16, TNFRSF11A, TRIM32, TUBA1A, AFF3, ADAM10, LOC786987, RIPK1

Further genes annotated to more specific terms (65):
A0AAF6ZDH4, ADAMTS12, AKAP13, ANKRD1, ARHGEF18, ARHGEF2, ARHGEF28, ASAH1, BIRC2, BIRC3, BRCA1, CACTIN, CCL2, CCL5, CD70, CHUK, CIB1, COMMD7, CXCL8, DAB2IP, DCSTAMP, EDA2R, ERBIN, FAS, FOXO3,
GBA1, GPER1, GSDME, HYAL1, HYAL3, IKBKB, ILK, INPP5K, NFE2L2, NFKB1, NKX3-1, NR1D1, NSMAF, OCSTAMP, PID1, PTK2B, PYCARD, RELA, SIRT1, ST18, TNF, TNFRSF13C, TNFRSF17, TNFRSF18, TNFRSF1A,
TNFRSF1B, TNFRSF21, TNFRSF4, TNFSF11, TNFSF18, TRADD, TRAF2, TRAF3, TRAF3IP2, TRAF5, TRAF6, TXNDC17, ZC3H12A, ZFP36, ZFP36L2
